oligosaccharide binding
Dictyostelium discoideum, Gene Ontology annotations

Binding to an oligosaccharide, a molecule with between two and (about) 20 monosaccharide residues connected by glycosidic linkages.

Identifier: GO:0070492
Parent terms: is a carbohydrate binding
Aspect: molecular function
Evidence codes: IBA biological aspect of ancestor; IDA direct assay

Genes annotated directly (3):
- dscA-1 (discoidin I, A chain): enables, IDA PMID:20580724; IBA
- dscA-2 (discoidin I, A chain): enables, IDA PMID:20580724; IBA
- dscE (discoidin II): enables, IDA PMID:20580724; IBA

Genes annotated directly: enables, IBA (9):
DDB_G0280223, DD7-1, chid1, dscD-2, dscC-2, DDB_G0276051, dscC-1, DDB_G0274309, dscD-1
